# myosin II binding

Organism: Dictyostelium discoideum
Source: Gene Ontology annotations
Aspect: molecular function
Evidence codes: IBA biological aspect of ancestor; IMP mutant phenotype; IPI physical interaction; ISS sequence or structural similarity

Binding to a class II myosin, any member of the class of 'conventional' double-headed myosins that includes muscle myosin.

Genes annotated directly (7):
- DDB_G0289909 (hypothetical protein): enables, IBA
- elmoA (engulfment and cell motility ELM family protein): enables, IPI with mhcA PMID:18854143
- gefQ (Ras guanine nucleotide exchange factor Q): enables, IPI with mhcA PMID:18504297
- mhkA (Alpha kinase family protein): enables, IPI with mhcA PMID:11106661
- mhkB (Alpha kinase family protein): enables, IPI with mhcA PMID:11106661
- mhkC (Alpha kinase family protein): enables, ISS
- pakA (PAKA subfamily protein kinase): enables, IMP PMID:10545500

Further genes annotated to more specific terms (1):
- fttB (hypothetical protein)

Identifier: GO:0045159
Parent terms: is a myosin binding
Child terms with annotated genes: myosin II heavy chain binding (1)
